Compound: ANILINE
Species: Homo sapiens
Database: Probes & Drugs

Targets (4):
- CYP130: biochemical pActivity 4.26
- CYP142: biochemical pActivity 4.23
- REP: biochemical pActivity 7.0
- TSHR (thyroid stimulating hormone receptor): biochemical pActivity 5.9
